p32
Homo sapiens, Harmonizome dataset GeneRIF Biological Term Annotations

Set type: biological term
Association: gene-biological term associations from literature-supported statements describing functions of genes
Measurement: association by literature curation

Genes (20):
- KDM1A (lysine demethylase 1A)
- RCOR1 (REST corepressor 1)
- U2AF1L4 (U2 small nuclear RNA auxiliary factor 1 like 4)
- HRK (harakiri, BCL2 interacting protein)
- CDK13 (cyclin dependent kinase 13)
- RECQL4 (RecQ like helicase 4)
- C1QBP (complement C1q binding protein)
- RRP1 (ribosomal RNA processing 1)
- GFI1B (growth factor independent 1B transcriptional repressor)
- CD8A (CD8 subunit alpha)
- FOXC1 (forkhead box C1)
- CEBPE (CCAAT enhancer binding protein epsilon)
- FBL (fibrillarin rRNA 2'-O-methyltransferase)
- RNASEH1 (ribonuclease H1)
- MCL1 (MCL1 apoptosis regulator, BCL2 family member)
- RIOX1 (ribosomal oxygenase 1)
- PRKN (parkin RBR E3 ubiquitin protein ligase)
- CDKN2A (cyclin dependent kinase inhibitor 2A)
- SRSF1 (serine and arginine rich splicing factor 1)
- ATM (ATM serine/threonine kinase)
